# FOSL2 (FOS like 2, AP-1 transcription factor subunit)

Organism: Homo sapiens
Source: ChEA3 tissue library, lymphatic
Content: genes co-expressed with the factor in samples of this tissue

Co-expressed genes (300):
MCL1, NR4A3, JUNB, KLF9, DUSP1, PER1, MYLIP, METRNL, NFKBIZ, TIPARP, ZFP36, SOCS3, CSRNP1, KDM6B, DUSP8, NR4A1, TAMALIN, PLK3, NFE2L2, PFKFB3, NFIL3, ZFAND5, TRIB1, ZCCHC14, MEDAG,
ATF3, CRISPLD2, SLC2A3, ERF, PPP1R15B, CLCF1, TNMD, GFPT2, PDZD4, ADAMTS4, HABP4, CITED2, THBD, CH507-42P11.8, C1QTNF1, PNRC1, DUSP5, EMP1, ID4, MIDN, RYBP, TP53INP2, KLF2, SLC1A7, ADAMTS1,
ZFP36L2, C11orf96, SLC19A2, EGR1, TSC22D3, ZNF331, ZBTB4, SSH1, ITPRIP, PHF1, RGCC, GADD45B, RP11-779O18.2, MYC, SPSB1, CHSY1, MT1A, SERTAD1, SNAI1, ELL2, JUN, APOLD1, JUND, CEBPD, KLF3,
UBL3, HAS1, PIK3R1, TSPYL2, SORBS1, ABL1, USP53, RPL31P47, RCAN1, CST7, PI15, KLF4, SKI, ESYT2, SELE, AOC3, AREG, IFRD1, ETV3, RALGDS, EGR3, UPP1, HECA, ITPKC, PRDM1,
RND3, ASTL, TOB1, HIPK3, GATA6, HAS2, KLHL21, FOSB, TGFB3, TENT4B, CCDC3, CTB-50E14.5, ERRFI1, CRYAB, ARID5A, WNT11, ATG2A, TRPC1, SRF, CTD-2576F9.1, CDR2, FSTL3, TBX21, AVPR1A, USP36,
COLGALT2, EVA1C, NAMPT, PCOLCE2, ACVR1C, MAPK7, AGPAT4, OR2B11, JOSD1, ATP1A2, PPP1R12B, IL6, NEK7, NLRP3, CSF3, GADD45A, CYTH3, PTGER4, DUSP2, CH25H, FEM1C, FSTL1, SYTL3, TULP2, TP53BP2,
PNMA1, MECP2, CDKN1A, CALB2, CLIP4, HSPB7, IER2, EIF4E3, SPARCL1, IGLV3-13, NR3C2, THRA, PLPP3, PENK, MYADM, AKIRIN1, RGS7BP, HEXIM1, TIMP4, S1PR5, NR4A2, CXCL2, NTRK3, ZNF385D, ITGA7,
CSRNP2, PMP22, RNF115, IFFO2, FILIP1L, JPH2, ACKR1, MYH11, EBF2, TMEM47, RTP5, GASK1A, THBS4, PTGS2, IGLV3-12, DLC1, TNS1, ZDHHC20P1, CDC37L1, LEP, SLMAP, ITIH5, TTC16, CCNT1, MXI1,
SIRT1, COL4A6, TNXB, SYTL2, HTR2A, MFAP5, MYOCD, FOXO4, STAT5B, TNFRSF10D, PITPNC1, RASA3, SH3PXD2B, FHL1, C16orf89, KCNS2, STEAP4, TSC22D2, MRGPRD, ARC, FBLN7, TPBG, CYB5D1, MLF1, BICD1P1,
DCUN1D3, CCN3, RTL5, ADCY5, BTG3, SMAD7, EOGT, MMP19, NFASC, MT1M, SYNM, GZMH, HBEGF, C5AR1, ARHGAP26, SPEG, MYBL1, PLAAT5, FAM131B, SAV1, SPRY1, HGSNAT, CTB-127M13.1, CPXM2, KRTAP12-3,
SELP, CXCL3, MYLK, DNAJB5, RIPK1, ZNF25, AFF1, METTL24, DOK5, CDKN1B, SMIM3, TMEM43, PPP2R5A, WNT1, RNF122, CCN1, LTBP3, PXN, PDZRN3, ALKAL2, PHF2, IRAG1, ZXDB, POFUT2, FOSL1,
SYNGAP1, RP11-475C16.1, LATS2, AC092718.1, CHMP1B, AQP7, SLIT3, HDAC5, LIPE, CROCCP1, CHST3, PARP8, FGFBP2, PDZD8, PDK4, TMEM181, HSPB8, SYNPO2, ACACB, SCN4B, ARID5B, NFATC2, KCNK7, FERMT2, C17orf107
